Organism: Homo sapiens
Source: Rat Genome Database disease ontology annotations
Evidence codes: IAGP association of genotype and phenotype

Genes annotated directly (1):
- CACHD1 (cache domain containing 1): IAGP from ClinVar; IAGP from OMIM

Disease: Davis-Wells syndrome
A syndrome characterized by mild cognitive impairment, dysmorphism featuring oculoauricular abnormalities, and developmental defects involving genitourinary and digestive tracts that has material basis in homozygous or compound heterozygous mutation in the CACHD1 gene on chromosome 1p31.
Identifier: DOID:0070692
Parent terms: is a autosomal recessive disease; is a syndrome
